Organism: Caenorhabditis elegans
Source: WormBase development annotations

Genes expressed at this stage: WBPaper00040986 (80):
alr-1, ama-1, attf-4, B0310.2, C25D7.10, C50F7.5, cdc-5L, ceh-16, ceh-21, ceh-32, ceh-36, ceh-41, ceh-43, ceh-6, cep-1, cnd-1, dhhc-10, die-1, dpl-1, dpy-31, dsl-1, eef-1A.1, egl-27, egl-5, elt-1,
elt-6, eor-1, F16B12.6, F21D5.9, fkh-4, gadr-1, ges-1, glp-1, hlh-16, hlh-3, lin-11, lin-26, lin-32, lin-39, lsy-27, mab-5, madf-10, mep-1, mir-57, mnm-2, moe-3, myrf-2, nfyb-1, nhr-171, nhr-2,
nhr-23, nhr-25, nhr-49, nhr-67, nhr-68, nhr-69, pal-1, pbrm-1, pgp-3, pha-4, pros-1, R144.3, rad-54.L2, rbm-26, saeg-2, sdz-28, sma-9, sup-37, swsn-7, T22C8.3, tbx-11, tbx-35, tbx-8, tbx-9, tlp-1,
tps-2, ttx-3, unc-130, vab-7, zip-8

Life stage: 286 min post first-cleavage Ce
The time period encompassing the 286th minute post first cleavage at 20 Centigrade with respect to Sulston's lineage tree.
Identifier: WBls:0000397
Parent terms: is a occurrent; is a C. elegans life stage occurring during gastrulation; part of gastrulating embryo Ce
